# MSpappppp

Organism: Caenorhabditis elegans
Source: WormBase anatomy annotations

Embryonic cell of pedigree MSpappppp.

Genes expressed here (3):
- egl-18 (Putative transcription factor egl-18): WBPaper00004833
- elt-6 (Transcription factor elt-6): WBPaper00004833
- hlh-1 (Myoblast determination protein 1 homolog): WBPaper00001358

Identifier: WBbt:0006022
Parent terms: is a body wall muscle cell from MS lineage; is a embryonic cell; is a VMR
